microRNA set: RP11-508M1.3
Species: Homo sapiens
Database: miEAA, NPInter mature

microRNAs (1):
hsa-miR-106a-3p
